TRAIL signaling
Rattus norvegicus, Reactome, Enrichment Map gene sets

Identifier: R-RNO-75158.1
Note: members projected from human orthologs

Genes (5):
Tnfrsf10b Fadd Tnfsf10 Cflar Casp8
